Organism: Drosophila melanogaster
Source: Gene Ontology annotations
Aspect: biological process
Evidence codes: IEA electronic annotation

Genes annotated directly (1):
- Lnpk (Lunapark): involved in, IEA

GO term: endoplasmic reticulum tubular network maintenance
The organization process that preserves the endoplasmic reticulum (ER) tubular network in a stable functional or structural state. The ER tubular network is the ER part that comprises the membranes with high curvature in cross-section.
Identifier: GO:0071788
Synonyms: ER tubular network maintenance
Parent terms: is a cellular component maintenance; is a endoplasmic reticulum tubular network organization
